# GO0051592 response to calcium ion

Organism: Homo sapiens
Source: miEAA, miRWalk GO mature

microRNAs (125):
hsa-let-7a-5p, hsa-let-7b, hsa-let-7b-5p, hsa-let-7c-5p, hsa-let-7d-5p, hsa-let-7f-5p, hsa-miR-1-3p, hsa-miR-100-5p, hsa-miR-101-3p, hsa-miR-103a-3p, hsa-miR-106b-5p, hsa-miR-10a-5p, hsa-miR-122-5p, hsa-miR-1226-3p, hsa-miR-124-3p, hsa-miR-125b-5p, hsa-miR-126-3p, hsa-miR-126-5p, hsa-miR-128-3p, hsa-miR-1295a, hsa-miR-1301-3p, hsa-miR-1303, hsa-miR-1307-3p, hsa-miR-130b-3p, hsa-miR-130b-5p,
hsa-miR-132-3p, hsa-miR-140-5p, hsa-miR-144-3p, hsa-miR-145-5p, hsa-miR-146b-5p, hsa-miR-148b-3p, hsa-miR-149-5p, hsa-miR-150-5p, hsa-miR-155-5p, hsa-miR-15a-5p, hsa-miR-15b-5p, hsa-miR-16-1-3p, hsa-miR-16-5p, hsa-miR-17-5p, hsa-miR-181b-5p, hsa-miR-181d-5p, hsa-miR-182-5p, hsa-miR-183-5p, hsa-mir-186, hsa-miR-186-5p, hsa-miR-18a-3p, hsa-miR-18a-5p, hsa-miR-1909-5p, hsa-miR-192-5p, hsa-miR-193b-3p,
hsa-miR-194-5p, hsa-miR-195-5p, hsa-miR-196a-5p, hsa-miR-199a-5p, hsa-miR-19a-3p, hsa-miR-19b-1-5p, hsa-miR-19b-3p, hsa-miR-200b-3p, hsa-miR-200c-3p, hsa-miR-204-5p, hsa-miR-20a-5p, hsa-miR-211-5p, hsa-miR-215-5p, hsa-miR-221-3p, hsa-miR-222-3p, hsa-miR-224-5p, hsa-miR-23a-3p, hsa-miR-23b-3p, hsa-miR-25-3p, hsa-miR-26a-5p, hsa-miR-26b-5p, hsa-miR-27b-3p, hsa-miR-296-5p, hsa-miR-29a-3p, hsa-miR-29b-3p,
hsa-miR-29c-3p, hsa-miR-302a-3p, hsa-miR-302c-3p, hsa-miR-30a-3p, hsa-miR-30a-5p, hsa-miR-30c-5p, hsa-miR-3176, hsa-miR-320a-3p, hsa-miR-324-3p, hsa-miR-324-5p, hsa-miR-326, hsa-miR-331-3p, hsa-miR-335-5p, hsa-miR-338-3p, hsa-miR-34a-5p, hsa-miR-34b-3p, hsa-miR-34b-5p, hsa-miR-34c-5p, hsa-miR-365a-3p, hsa-miR-373-3p, hsa-miR-374a-5p, hsa-miR-374b-5p, hsa-miR-375-3p, hsa-miR-378a-3p, hsa-miR-378c,
hsa-miR-409-3p, hsa-miR-421, hsa-miR-424-5p, hsa-miR-425-5p, hsa-miR-429, hsa-miR-449a, hsa-miR-449c-5p, hsa-miR-455-3p, hsa-miR-484, hsa-miR-503-5p, hsa-miR-520b-3p, hsa-miR-590-3p, hsa-miR-615-3p, hsa-miR-644a, hsa-miR-7-5p, hsa-miR-744-5p, hsa-miR-760, hsa-miR-766-3p, hsa-miR-877-3p, hsa-miR-9-5p, hsa-miR-92a-3p, hsa-miR-93-3p, hsa-miR-93-5p, hsa-miR-96-5p, hsa-miR-98-5p
